Phenotype: Wide distal femoral metaphysis
Species: Homo sapiens
Database: Human Phenotype Ontology gene annotations
Description: Increased width of the distal part of the shaft (metaphysis) of the femur.
Identifier: HP:0006387
Synonyms: Broad outermost wide portion of thighbone; Wide distal metaphysis of femur
Parent terms: is a Wide femoral metaphysis; is a Abnormal distal femoral metaphysis morphology

Genes with this phenotype in their diseases (6):
- BMP1 (bone morphogenetic protein 1): osteogenesis imperfecta type 13 (OMIM:614856, 1/2)
- EZH2 (enhancer of zeste 2 polycomb repressive complex 2 subunit): Weaver syndrome (OMIM:277590, 1/2)
- GINS3 (GINS complex subunit 3): Meier-Gorlin syndrome 9 (OMIM:621512, 1/1)
- GNPNAT1 (glucosamine-phosphate N-acetyltransferase 1): rhizomelic dysplasia, Ain-Naz type (OMIM:619598, 2/2)
- PAM16 (presequence translocase associated motor 16): autosomal recessive spondylometaphyseal dysplasia, Megarbane type (OMIM:613320, 4/4)
- SETBP1 (SET binding protein 1): Schinzel-Giedion midface retraction syndrome (OMIM:269150)
